Gene set: Adipocyte Hypertrophy and Hyperplasia
Species: Homo sapiens
Database: Enrichr library Elsevier Pathway Collection
Set type: genes taking part in a curated pathway
Resource: http://www.transgene.ru/disease-pathways/

Genes (29):
- PPARA (peroxisome proliferator activated receptor alpha)
- FASN (fatty acid synthase)
- ACLY (ATP citrate lyase)
- INSR (insulin receptor)
- AGPAT2 (1-acylglycerol-3-phosphate O-acyltransferase 2)
- DGAT2 (diacylglycerol O-acyltransferase 2)
- LPL (lipoprotein lipase)
- ACACA (acetyl-CoA carboxylase alpha)
- SCD (stearoyl-CoA desaturase)
- GATA2 (GATA binding protein 2)
- LPIN1 (lipin 1)
- SLC2A1 (solute carrier family 2 member 1)
- PPARG (peroxisome proliferator activated receptor gamma)
- IRS2 (insulin receptor substrate 2)
- CEBPA (CCAAT enhancer binding protein alpha)
- INS (insulin)
- FOXO1 (forkhead box O1)
- ACACB (acetyl-CoA carboxylase beta)
- AKT1 (AKT serine/threonine kinase 1)
- GPAT3 (glycerol-3-phosphate acyltransferase 3)
- SREBF1 (sterol regulatory element binding transcription factor 1)
- GSK3B (glycogen synthase kinase 3 beta)
- SLC2A4 (solute carrier family 2 member 4)
- IRS1 (insulin receptor substrate 1)
- PDPK1 (3-phosphoinositide dependent protein kinase 1)
- SLC27A1 (solute carrier family 27 member 1)
- ACSL1 (acyl-CoA synthetase long chain family member 1)
- DGAT1 (diacylglycerol O-acyltransferase 1)
- CD36 (CD36 molecule (CD36 blood group))
